Organism: Mus musculus
Source: Enrichr library MGI Mammalian Phenotype 2017
Set type: genes associated with a phenotype

Genes (55):
- Cfl1 (cofilin 1, non-muscle)
- Prox1 (prospero homeobox 1)
- Rela (Rela proto-oncogene, NFKB subunit)
- Prph2 (peripherin 2)
- Frem2 (Fras1 related extracellular matrix protein 2)
- Hs2st1 (heparan sulfate 2-O-sulfotransferase 1)
- Casp3 (caspase 3)
- Pknox1 (Pbx/knotted 1 homeobox)
- Lrp6 (low density lipoprotein receptor-related protein 6)
- Barhl2 (BarH like homeobox 2)
- Npm1 (nucleophosmin 1)
- Smad2 (SMAD family member 2)
- Rpl24 (ribosomal protein L24)
- Kat14 (lysine acetyltransferase 14)
- Vax1 (ventral anterior homeobox 1)
- Rdh10 (retinol dehydrogenase 10 (all-trans))
- Csnk2a1 (casein kinase 2, alpha 1 polypeptide)
- Mbd4 (methyl-CpG binding domain protein 4)
- Slk (STE20-like kinase)
- Bmp7 (bone morphogenetic protein 7)
- Col2a1 (collagen, type II, alpha 1)
- Sirt1 (sirtuin 1)
- Lhx2 (LIM homeobox protein 2)
- Rab18 (RAB18, member RAS oncogene family)
- Cbs (cystathionine beta-synthase)
- Atoh7 (atonal bHLH transcription factor 7)
- Foxf2 (forkhead box F2)
- Nog (noggin)
- Map1b (microtubule-associated protein 1B)
- Fam20b (FAM20B, glycosaminoglycan xylosylkinase)
- Gas1 (growth arrest specific 1)
- Osr2 (odd-skipped related 2)
- Gja8 (gap junction protein, alpha 8)
- Pax6 (paired box 6)
- Vsx2 (visual system homeobox 2)
- Ptf1a (pancreas specific transcription factor, 1a)
- Bmp4 (bone morphogenetic protein 4)
- Grip1 (glutamate receptor interacting protein 1)
- Rxra (retinoid X receptor alpha)
- Foxa2 (forkhead box A2)
- Tulp3 (TUB like protein 3)
- Hhat (hedgehog acyltransferase)
- Mitf (melanogenesis associated transcription factor)
- Inpp5e (inositol polyphosphate-5-phosphatase E)
- Hesx1 (homeobox gene expressed in ES cells)
- Spi1 (Spi-1 proto-oncogene)
- Ift122 (intraflagellar transport 122)
- Rho (rhodopsin)
- Frem1 (Fras1 related extracellular matrix protein 1)
- Med1 (mediator complex subunit 1)
- Pax2 (paired box 2)
- Pitx2 (paired-like homeodomain transcription factor 2)
- Msx2 (msh homeobox 2)
- Lrp5 (low density lipoprotein receptor-related protein 5)
- Rax (retina and anterior neural fold homeobox)

Set: MP:0001286 abnormal eye development
